pharmacological
Homo sapiens, Harmonizome dataset GeneRIF Biological Term Annotations

Set type: biological term
Association: gene-biological term associations from literature-supported statements describing functions of genes
Measurement: association by literature curation

Genes (237):
ITGA4, P2RX3, GLA, ADORA2A, MC4R, MYCN, NR1H3, PDPK1, KCNQ1, SCNN1A, NFE2L2, VWF, EDNRA, MIF, ACVRL1, CETP, P2RX4, NFAM1, ALK, HSP90AA1, COMT, RHOB, OPRD1, SLC26A9, EPO,
DGAT1, PI4KA, AGXT, DYNC1H1, CFTR, PON1, BCL6, KCNN2, AR, PTGS2, PIKFYVE, PTPRC, FASN, NFKB1, HTR5A, TNPO3, KDR, CYP2B6, AXIN2, SPRY4, CAPN10, GUCY1A1, KCNQ2, NOTCH3, CHRNA4,
DTL, PARP1, TRPM7, CBFB, MAP2K4, IFNB1, ROCK1, PCSK9, PTEN, CDA, ACE, RAMP1, ABCG2, P2RY12, CASP3, RRAS, SLC15A1, SLC11A2, RIC3, EIF4E, NRG4, SNCA, NFKBIA, TXNRD1, HMOX1,
PPARG, ADORA3, TRPV4, SPHK2, GCKR, PLCG1, PRKAA2, AURKA, CHRNB3, CTSB, NCK1, ABCC8, ADH5, KCNJ11, P2RX7, PAX5, STAT1, ABCD2, SLC28A2, KCNH2, MYC, MAS1, GRM3, TRIM63, APCS,
ZNF804A, PON2, SHC1, PLAT, GNRHR, ABCB4, TAB2, SCN1A, MCL1, VIM, TNF, UBE2L3, CORT, TP53, GRM5, PRKCB, TNNT2, RHOA, HRH3, CASP9, GLB1, SLCO1B1, TACR1, SOD1, EHMT2,
ATF3, FLT1, OGFR, CDKN1C, GHRL, IL1B, IL24, STIM1, ABCB1, SPARC, SAT1, FOXM1, GSK3B, AHR, CHRNA3, CTTN, KCNMB1, GIPR, SELENBP1, CHRNB4, CERK, PDIA6, RXRG, MMP9, KCNJ8,
PRKCZ, IFNA2, GP6, AKAP5, ABCC9, CRP, LEP, PLK2, NPHS2, IL10, RYR1, PIP, CACNA1F, SPHK1, PTGDS, CALCA, MYBL2, DRD3, KIF5B, ERN1, PLK1, AVPR1A, VEGFA, SRPK1, THBS1,
PTGER2, ABL1, SLC9A1, PI4KB, ADRA2A, LDLR, CIRBP, NR1H2, IL6, CD47, GPR17, RBM3, MGLL, PON3, CYP2C19, SLC6A1, AKT1, SLCO1B3, ATP6V0C, HHIP, ATF6, PANX1, BCL2L1, KCNN4, FGFR2,
GRIN2B, RUNX2, CAMKK2, STAT3, FDPS, INHBA, ALOX12, SLC22A4, TAAR2, ADRA1B, CBR1, SLC15A2, ACE2, APP, HIF1A, HTL, IRF5, DDIT3, KCNMA1, CD3E, MALT1, MAPK14, TGFB1, HDAC2, GRIA1,
IGFBP3, SIRT1, RARA, AICDA, AVPR2, PLA2G2A, TAAR1, CYBB, CHKA, IGF1R, PPARGC1A, SMO
